# fatty acid catabolic process

Organism: Aspergillus nidulans FGSC A4
Source: Gene Ontology annotations
Aspect: biological process
Evidence codes: IBA biological aspect of ancestor; IEA electronic annotation; IMP mutant phenotype

The chemical reactions and pathways resulting in the breakdown of a fatty acid, any of the aliphatic monocarboxylic acids that can be liberated by hydrolysis from naturally occurring fats and oils. Fatty acids are predominantly straight-chain acids of 4 to 24 carbon atoms, which may be saturated or unsaturated; branched fatty acids and hydroxy fatty acids also occur, and very long chain acids of over 30 carbons are found in waxes.

Genes annotated directly (5):
- acuD: acts upstream of or within, IMP PMID:9829933
- acuE: acts upstream of or within, IMP PMID:9829933
- ANIA_06279 (carnitine O-acetyltransferase acuJ): acts upstream of or within, IMP PMID:9829933
- ANIA_07287 (protein acuL): acts upstream of or within, IMP PMID:9385142
- ANIA_07770 (SDR family oxidoreductase): involved in, IEA

Genes annotated directly: involved in, IBA (12):
ANIA_06762, ANIA_00868, ANIA_09138, ANIA_11027, ANIA_00802, ANIA_01834, ANIA_10331, ANIA_07434, ANIA_08933, amdR, farA, ANIA_00026

Further genes annotated to more specific terms (53):
ANIA_00370 ANIA_00372 ANIA_00824 ANIA_01014 ANIA_01078 ANIA_01303 ANIA_01548 ANIA_01699 ANIA_02264 ANIA_02529 ANIA_02577 ANIA_02716 ANIA_02762 ANIA_02896 ANIA_03880 ANIA_04009 ANIA_05270 ANIA_05287 ANIA_05646 ANIA_05698 ANIA_05852 ANIA_05878 ANIA_06051 ANIA_06394 ANIA_06555
ANIA_06639 ANIA_06699 ANIA_06752 ANIA_06761 ANIA_06765 ANIA_06767 ANIA_07320 ANIA_08280 ANIA_09041 ANIA_09128 ANIA_09162 ANIA_10214 ANIA_10278 ANIA_10512 ANIA_10764 ANIA_10834 ANIA_10841 apdG coaT echA farB1 kat1 mclA mcsA mfp
pxa1 sidH swtcG

Identifier: GO:0009062
Synonyms: fatty acid breakdown; fatty acid catabolism; fatty acid degradation
Parent terms: is a fatty acid metabolic process; is a lipid catabolic process; is a monocarboxylic acid catabolic process
Child terms with annotated genes: fatty acid alpha-oxidation (2); fatty acid beta-oxidation (43); short-chain fatty acid catabolic process (10); long-chain fatty acid catabolic process (4); very long-chain fatty acid catabolic process (4); medium-chain fatty acid catabolic process (1)
